GO term: microtubule
Species: Danio rerio
Database: Gene Ontology annotations
Description: Any of the long, generally straight, hollow tubes of internal diameter 12-15 nm and external diameter 24 nm found in a wide variety of eukaryotic cells; each consists (usually) of 13 protofilaments of polymeric tubulin, staggered in such a manner that the tubulin monomers are arranged in a helical pattern on the microtubular surface, and with the alpha/beta axes of the tubulin subunits parallel to the long axis of the tubule; exist in equilibrium with pool of tubulin monomers and can be rapidly assembled or disassembled in response to physiological stimuli; concerned with force generation, e.g. in the spindle.
Identifier: GO:0005874
Synonyms: microtubuli; microtubulus
Parent terms: is a polymeric cytoskeletal fiber; part of microtubule cytoskeleton
Child terms with annotated genes: spindle microtubule (17); cytoplasmic microtubule (36); microtubule end (15)
Aspect: cellular component
Evidence codes: IBA biological aspect of ancestor; IDA direct assay; IEA electronic annotation; ISS sequence or structural similarity

Genes annotated directly (9):
- camsap1b (calmodulin regulated spectrin associated protein 1b): located in, ISS
- clasp2 (cytoplasmic linker associated protein 2): located in, ISS
- gas2l3 (growth arrest specific 2 like 3): located in, IDA PMID:25131197
- katnal1 (katanin p60 subunit A like 1): located in, IEA; ISS
- kif23 (kinesin family member 23): is active in, IBA | located in, IDA PMID:11842131
- map9 (microtubule-associated protein 9): located in, IDA PMID:24553125
- mid2 (midline 2): colocalizes with, IBA
- tppp2 (tubulin polymerization-promoting protein family member 2): colocalizes with, IBA
- tppp3 (tubulin polymerization-promoting protein family member 3): colocalizes with, IBA

Genes annotated directly: is active in, IBA (35):
drc4, mxc, kif7, kif20a, kif3b, kif13bb, opa1, dnm1b, stard9, kif21a, dnm1l, kif5c, mxd, kif13ba, kif16bb, radil, kif1ab, kif3cb, fsd1, kif22, mxg, si:ch211-197l9.2, mxa, kif2a, cenpe,
kif17, mtcl1, kif20ba, kif3a, kif5aa, mxe, kif25, mxb, mxf, kif2c

Genes annotated directly: located in, IEA (17):
atat1, camsap1a, camsap2a, camsap2b, camsap3, cspp1a, cspp1b, kif9, klc1a, klc2, map1ab, map1sa, nusap1, spast, tpx2, tuba2, tuba4l

Genes annotated directly: is active in, IBA | located in, IEA (12):
map1aa map1sb map6a map6b map6d1 si:ch211-114n24.6 tuba1b tuba1c tubb1 tubb2b tubb6 tube1

Further genes annotated to more specific terms (56):
- apc (APC regulator of WNT signaling pathway)
- apc2 (APC regulator of WNT signaling pathway 2)
- arl3b (ARF like GTPase 3b)
- aurkb (aurora kinase B)
- cep162 (centrosomal protein 162)
- cep57l1 (centrosomal protein 57, like 1)
- cfap107 (cilia and flagella associated protein 107)
- cfap126 (cilia and flagella associated protein 126)
- cfap161 (cilia and flagella associated protein 161)
- cfap20 (cilia and flagella associated protein 20)
- cfap206 (cilia and flagella associated protein 206)
- cfap210 (cilia and flagella associated protein 210)
- cfap276 (cilia and flagella associated protein 276)
- cfap53 (cilia and flagella associated protein 53)
- cfap96 (cilia and flagella associated protein 96)
- cimip2b (ciliary microtubule inner protein 2B)
- clip2 (CAP-GLY domain containing linker protein 2)
- clip3 (CAP-GLY domain containing linker protein 3)
- clmpa (CXADR like cell adhesion molecule a)
- clmpb (CXADR like cell adhesion molecule b)
- csnk1da (casein kinase 1, delta a)
- csnk1db (casein kinase 1, delta b)
- efhb (EF-hand domain family, member B)
- efhc2 (EF-hand domain containing 2)
- enkd1 (enkurin domain containing 1)
- enkur (enkurin, TRPC channel interacting protein)
- gas2l1 (growth arrest specific 2 like 1)
- gas2l2 (growth arrest specific 2 like 2)
- haus2 (HAUS augmin like complex subunit 2)
- haus6 (HAUS augmin like complex subunit 6)
- ift70 (intraflagellar transport 70)
- kif11 (kinesin family member 11)
- klhl21 (kelch like family member 21)
- kntc1 (kinetochore associated 1)
- mapre1a (microtubule-associated protein, RP/EB family, member 1a)
- mapre1b (microtubule-associated protein, RP/EB family, member 1b)
- mapre3a (microtubule-associated protein, RP/EB family, member 3a)
- mapre3b (microtubule-associated protein, RP/EB family, member 3b)
- nav3 (neuron navigator 3)
- nckap5l (NCK-associated protein 5-like)
- nme7 (NME/NM23 family member 7)
- numa1 (nuclear mitotic apparatus protein 1)
- pierce1 (piercer of microtubule wall 1)
- reep1 (receptor accessory protein 1)
- reep2 (receptor accessory protein 2)
- reep3b (receptor accessory protein 3b)
- rmdn3 (regulator of microtubule dynamics 3)
- selenos (selenoprotein S)
- ska1 (spindle and kinetochore associated complex subunit 1)
- ska2 (spindle and kinetochore associated complex subunit 2)
- ska3 (spindle and kinetochore associated complex subunit 3)
- slain2 (SLAIN family member 2)
- snpha (syntaphilin a)
- snphb (syntaphilin b)
- spag8 (sperm associated antigen 8)
- zgc:66447 (zgc:66447)
